Set: Toll-like receptor signaling pathway(Homo sapiens)
Species: Homo sapiens
Database: Harmonizome dataset WikiPathways Pathways
Link: http://www.wikipathways.org/instance/WP75_r83867
Set type: pathway

Genes (104):
- AKT1 (AKT serine/threonine kinase 1)
- AKT2 (AKT serine/threonine kinase 2)
- AKT3 (AKT serine/threonine kinase 3)
- CASP8 (caspase 8)
- CCL3 (C-C motif chemokine ligand 3)
- CCL4 (C-C motif chemokine ligand 4)
- CCL5 (C-C motif chemokine ligand 5)
- CD14 (CD14 molecule)
- CD40 (CD40 molecule)
- CD80 (CD80 molecule)
- CD86 (CD86 molecule)
- CHUK (component of inhibitor of nuclear factor kappa B kinase complex)
- CXCL10 (C-X-C motif chemokine ligand 10)
- CXCL11 (C-X-C motif chemokine ligand 11)
- CXCL8 (C-X-C motif chemokine ligand 8)
- CXCL9 (C-X-C motif chemokine ligand 9)
- FADD (Fas associated via death domain)
- FOS (Fos proto-oncogene, AP-1 transcription factor subunit)
- IFNA1 (interferon alpha 1)
- IFNA10 (interferon alpha 10)
- IFNA13 (interferon alpha 13)
- IFNA14 (interferon alpha 14)
- IFNA16 (interferon alpha 16)
- IFNA17 (interferon alpha 17)
- IFNA2 (interferon alpha 2)
- IFNA21 (interferon alpha 21)
- IFNA4 (interferon alpha 4)
- IFNA5 (interferon alpha 5)
- IFNA6 (interferon alpha 6)
- IFNA7 (interferon alpha 7)
- IFNA8 (interferon alpha 8)
- IFNAR1 (interferon alpha and beta receptor subunit 1)
- IFNAR2 (interferon alpha and beta receptor subunit 2)
- IFNB1 (interferon beta 1)
- IKBKB (inhibitor of nuclear factor kappa B kinase subunit beta)
- IKBKE (inhibitor of nuclear factor kappa B kinase subunit epsilon)
- IKBKG (inhibitor of nuclear factor kappa B kinase regulatory subunit gamma)
- IL12A (interleukin 12A)
- IL12B (interleukin 12B)
- IL1B (interleukin 1 beta)
- IL6 (interleukin 6)
- IRAK1 (interleukin 1 receptor associated kinase 1)
- IRAK4 (interleukin 1 receptor associated kinase 4)
- IRF3 (interferon regulatory factor 3)
- IRF5 (interferon regulatory factor 5)
- IRF7 (interferon regulatory factor 7)
- JUN (Jun proto-oncogene, AP-1 transcription factor subunit)
- LBP (lipopolysaccharide binding protein)
- LOC100996792 (dual specificity mitogen-activated protein kinase kinase 3 pseudogene)
- LY96 (lymphocyte antigen 96)
- MAP2K1 (mitogen-activated protein kinase kinase 1)
- MAP2K2 (mitogen-activated protein kinase kinase 2)
- MAP2K3 (mitogen-activated protein kinase kinase 3)
- MAP2K4 (mitogen-activated protein kinase kinase 4)
- MAP2K6 (mitogen-activated protein kinase kinase 6)
- MAP2K7 (mitogen-activated protein kinase kinase 7)
- MAP3K7 (mitogen-activated protein kinase kinase kinase 7)
- MAP3K8 (mitogen-activated protein kinase kinase kinase 8)
- MAPK1 (mitogen-activated protein kinase 1)
- MAPK10 (mitogen-activated protein kinase 10)
- MAPK11 (mitogen-activated protein kinase 11)
- MAPK12 (mitogen-activated protein kinase 12)
- MAPK13 (mitogen-activated protein kinase 13)
- MAPK14 (mitogen-activated protein kinase 14)
- MAPK3 (mitogen-activated protein kinase 3)
- MAPK8 (mitogen-activated protein kinase 8)
- MAPK9 (mitogen-activated protein kinase 9)
- MYD88 (MYD88 innate immune signal transduction adaptor)
- NFKB1 (nuclear factor kappa B subunit 1)
- NFKB2 (nuclear factor kappa B subunit 2)
- NFKBIA (NFKB inhibitor alpha)
- PIK3CA (phosphatidylinositol-4,5-bisphosphate 3-kinase catalytic subunit alpha)
- PIK3CB (phosphatidylinositol-4,5-bisphosphate 3-kinase catalytic subunit beta)
- PIK3CD (phosphatidylinositol-4,5-bisphosphate 3-kinase catalytic subunit delta)
- PIK3CG (phosphatidylinositol-4,5-bisphosphate 3-kinase catalytic subunit gamma)
- PIK3R1 (phosphoinositide-3-kinase regulatory subunit 1)
- PIK3R2 (phosphoinositide-3-kinase regulatory subunit 2)
- PIK3R3 (phosphoinositide-3-kinase regulatory subunit 3)
- PIK3R5 (phosphoinositide-3-kinase regulatory subunit 5)
- RAC1 (Rac family small GTPase 1)
- RELA (RELA proto-oncogene, NF-kB subunit)
- RIPK1 (receptor interacting serine/threonine kinase 1)
- SPP1 (secreted phosphoprotein 1)
- STAT1 (signal transducer and activator of transcription 1)
- TAB1 (TGF-beta activated kinase 1 (MAP3K7) binding protein 1)
- TAB2 (TGF-beta activated kinase 1 (MAP3K7) binding protein 2)
- TBK1 (TANK binding kinase 1)
- TICAM1 (TIR domain containing adaptor molecule 1)
- TICAM2 (TIR domain containing adaptor molecule 2)
- TIRAP (TIR domain containing adaptor protein)
- TLR1 (toll like receptor 1)
- TLR2 (toll like receptor 2)
- TLR3 (toll like receptor 3)
- TLR4 (toll like receptor 4)
- TLR5 (toll like receptor 5)
- TLR6 (toll like receptor 6)
- TLR7 (toll like receptor 7)
- TLR8 (toll like receptor 8)
- TLR9 (toll like receptor 9)
- TMED7-TICAM2 (TMED7-TICAM2 readthrough)
- TNF (tumor necrosis factor)
- TOLLIP (toll interacting protein)
- TRAF3 (TNF receptor associated factor 3)
- TRAF6 (TNF receptor associated factor 6)
